Organism: Homo sapiens
Source: Harmonizome dataset DisGeNET Gene-Disease Associations
Set type: disease
Association: gene-disease associations curated from genetic association studies
Measurement: genetic association by data aggregation from genome-wide association and other genetic association studies

Genes (72):
LDLR, MEIS2, SMAD6, LRP5, TP53, ENPP1, ANXA6, HMGB1, BSG, CCR2, CD40LG, LMNA, SOX9, HDAC6, TTR, FGF23, CD44, DDIT3, MOK, MGP, GBA1, ICAM1, PTH, MT-CO2, STS,
NT5E, IFIH1, SERPINA3, F10, SPP1, AHSG, SLC20A1, NKX2-5, CRP, UCMA, CCL2, STAT3, CNN2, DPP4, NOTCH1, ACE, MMP9, IL6, NOS3, TNF, TNFRSF11B, VWF, ENTPD1, TNFSF11, RUNX2,
STAT1, APOB, RBPJ, NPR1, AKT1, HSPD1, APOE, METTL3, HIF1A, LPA, HGD, TUG1, IFNA13, PON1, SELE, APLN, CNP, AGER, VEGFA, WNT11, IFNA1, GATA5

Gene list: Aortic Valve Calcification
Deposition of calcium salts in the aortic valve. (Human Phenotype Ontology, HP_0004380)
Link: https://www.disgenet.org/browser/0/1/0/C0428791
